GO term: negative regulation of double-strand break repair via homologous recombination
Species: Pseudomonas aeruginosa PAO1
Database: Gene Ontology annotations
Description: Any process that stops, prevents, or reduces the frequency, rate or extent of double-strand break repair via homologous recombination.
Identifier: GO:2000042
Synonyms: negative regulation of HDR; negative regulation of homologous recombinational repair; negative regulation of homology-directed repair; negative regulation of HRR; negative regulation of Rad51-dependent recombinational repair; negative regulation of Rhp51-dependent recombinational repair
Parent terms: is a regulation of double-strand break repair via homologous recombination; is a negative regulation of DNA recombination; is a negative regulation of double-strand break repair
Regulates: negatively regulates double-strand break repair via homologous recombination
Aspect: biological process
Evidence codes: IBA biological aspect of ancestor

Genes annotated directly (1):
- recD (exodeoxyribonuclease V subunit alpha): involved in, IBA
